Organism: Sus scrofa
Source: Gene Ontology annotations
Aspect: biological process
Evidence codes: IEA electronic annotation; ISS sequence or structural similarity

Genes annotated directly (2):
- PPIA (peptidylprolyl isomerase A): involved in, ISS; IEA
- GCNT1 (glucosaminyl (N-acetyl) transferase 1): involved in, IEA

GO term: cell adhesion molecule production
The appearance of a cell adhesion molecule due to biosynthesis or secretion.
Identifier: GO:0060352
Parent terms: is a cellular process
